Organism: Rattus norvegicus
Source: Gene Ontology annotations
Aspect: biological process
Evidence codes: IBA biological aspect of ancestor; IEA electronic annotation; ISO sequence orthology; ISS sequence or structural similarity; TAS traceable author statement

Genes annotated directly (12):
- Clcnka (chloride voltage-gated channel Ka): involved in, TAS PMID:8041726
- Clcnkb (chloride voltage-gated channel Kb): involved in, TAS PMID:8041726; ISO
- Cldn16 (claudin 16): involved in, ISS; ISO
- Cldn19 (claudin 19): involved in, ISS; IEA; ISO
- Cldn4 (claudin 4): involved in, IBA; IEA; ISO
- Gnas (GNAS complex locus): involved in, IBA; ISO
- Kcnq1 (potassium voltage-gated channel subfamily Q member 1): involved in, ISS; ISO
- Nherf1 (NHERF family PDZ scaffold protein 1): involved in, ISS; ISO
- Prkaca (protein kinase cAMP-activated catalytic subunit alpha): involved in, IBA; ISO
- Pth (parathyroid hormone): involved in, IBA; IEA; ISO
- Pth1r (parathyroid hormone 1 receptor): involved in, ISS; IBA; ISO
- Trpv5 (transient receptor potential cation channel, subfamily V, member 5): involved in, IBA; IEA; ISO

Genes annotated directly: involved in, ISO (4):
Ang2, Hbb-b1, Klhl3, Slc15a2

Further genes annotated to more specific terms (37):
- Amn (amnion associated transmembrane protein)
- Aqp1 (aquaporin 1)
- Aqp3 (aquaporin 3 (Gill blood group))
- Aqp4 (aquaporin 4)
- Aqp7 (aquaporin 7)
- Avp (arginine vasopressin)
- Avpr2 (arginine vasopressin receptor 2)
- Cd2ap (CD2-associated protein)
- Comt (catechol-O-methyltransferase)
- Ctns (cystinosin, lysosomal cystine transporter)
- Dab2 (DAB adaptor protein 2)
- Edn1 (endothelin 1)
- Ednra (endothelin receptor type A)
- Ednrb (endothelin receptor type B)
- Fabp1 (fatty acid binding protein 1)
- Gsn (gelsolin)
- Guca2b (guanylate cyclase activator 2B)
- Has2 (hyaluronan synthase 2)
- Hnf1a (HNF1 homeobox A)
- Hyal2 (hyaluronidase 2)
- Kcnj1 (potassium inwardly-rectifying channel, subfamily J, member 1)
- Kirrel1 (kirre like nephrin family adhesion molecule 1)
- Maged2 (MAGE family member D2)
- Oxsr1 (oxidative stress responsive kinase 1)
- Rhpn1 (rhophilin, Rho GTPase binding protein 1)
- Sctr (secretin receptor)
- Slc12a1 (solute carrier family 12 member 1)
- Slc12a3 (solute carrier family 12 member 3)
- Slc5a1 (solute carrier family 5 member 1)
- Slc5a2 (solute carrier family 5 member 2)
- Slc5a4 (solute carrier family 5 member 4)
- Slc5a4b (solute carrier family 5 (neutral amino acid transporters, system A), member 4b)
- Slc6a18 (solute carrier family 6 member 18)
- Stk39 (serine threonine kinase 39)
- Umod (uromodulin)
- Wnk3 (WNK lysine deficient protein kinase 3)
- Wnk4 (WNK lysine deficient protein kinase 4)

GO term: renal absorption
A renal system process in which water, ions, glucose and proteins are taken up from the collecting ducts, glomerulus and proximal and distal loops of the nephron. In non-mammalian species, absorption may occur in related structures (e.g. protein absorption is observed in nephrocytes in Drosophila, see PMID:23264686).
Identifier: GO:0070293
Synonyms: nephron absorption; renal reabsorption
Parent terms: is a renal system process
Child terms with annotated genes: renal D-glucose absorption (6); renal sodium ion absorption (16); renal water absorption (10); renal protein absorption (10); renal phosphate ion absorption (2); renal amino acid absorption (1)
